# ZNF347 (zinc finger protein 347)

Organism: Homo sapiens
Source: ChEA3 tissue library, muscle
Content: genes co-expressed with the factor in samples of this tissue

Co-expressed genes (300):
ZNF506 ZNF562 LRRC57 SLFN12L CCDC30 KIR3DX1 C12orf76 RP11-307A17.2 NPFFR1 ZNF493 HELB SLC27A5 RPAP2 FAM221A SPATA6L SSTR2 RP11-124L9.2 WHAMMP3 SFT2D2 NOPCHAP1 CLN5 CA5A NIBAN3 PDE6A C2orf81
ATP9B ZNF37A C4BPB ZKSCAN3 GALR1 CDKL5 LCLAT1 SLC35E3 KLRD1 UGT1A1 EYS ADGRF1 ZNF788P ZNF519 TEX9 TCAF2 OLA1P3 FAM228B CCDC125 FRK INTU ZDHHC15 ZNF780A KYNU ZNF382
ZNF793 AC008072.1 ZNF26 RP5-1000K24.2 TSPAN10 SLC14A2 LINC02898 MTRFR WDPCP POU5F2 ZNF37BP MTO1 ZNF670-ZNF695 ADAMTSL3 ZNF471 CFAP69 FAM227A RP11-47I22.4 ZNF426 TPH2 FSIP2 FAM241A KIAA1328 OR7D2 ERVW-1
ITK SHC4 AL023806.1 ACBD7 MCF2L2 KIF6 HTRA4 RP11-10O17.1 CCDC122 GSTO2 ODF2L RP11-226E21.4 EFCAB3 ZBTB8B RP11-536C10.3 CYP3A5 ZSCAN30 DISP2 ALG11 CYB5R4 RP11-455G16.1 EPPIN RILPL2 KPNA5 CEP43
ZNF891 RP11-169L17.3 SPEF2 RP11-111M22.2 RDH16 HSD17B2 ATXN3 ZNF713 PPP5D1P PCDHA4 ANXA13 CCDC144A SULT1B1 EFHC1 ACSM2A ASB3 B4GALNT2 SCART1 ZNF470 RASEF CYB5R5 ORC4 ZNF480 UNC80 RP11-749H20.3
ZNF200 PGBD2 NWD1 ZNF429 MIPOL1 CA5B SRD5A1 HLA-DQA1 SACK1F TMEM212 ALPK1 GLB1L3 ZNF665 IGFL4 STK33 WTIP DDHD1 ADH4 HINFP OPHN1 ASTN2 HYKK C4orf36 REDIC1 ARHGAP15
ZNF445 PDE12 SULT1C5P ZNF101 SFXN2 KIAA2012 ZNF225 ZC3H11D CTD-2554C21.2 SHPRH PLEKHD1 CRYBB2P1 PEX26 PARP15 HTN3 XRCC2 FBXO15 RP11-74M13.4 ANKRD36BP2 FCRL5 TSLIG3C INO80C TMEM192 SPN AKR1B15
LRRC74B RP11-153M7.3 WHAMMP2 ADAM32 IKZF3 ZFP14 BLOC1S6 RAD51D IYD TBC1D32 EFCAB6 CCDC169 FTO AC073065.3 NXNL2 SLC6A20 CCDC148 NME7 GYG2P1 FAM47E GLIPR1L2 ZNF765 FRRS1L KCNV1 KLF8
ZNF527 DPY19L2P2 CYP4F8 DELEC1 TMEM236 PUS7L APOL4 HTN1 AP002962.1 HLA-L RP11-153I24.5 CFAP54 C12orf60 GPALPP1 GFI1B SCIN RPS6KA5 RP11-646I6.3 ZNF675 TRAPPC3L PATE4 ZC3H12D DNAH7 THUMPD1 CTCFL
SMAD2 TOGARAM2 SZT2 C8orf34 TMEM45A NEDD4 SIGLEC8 MMS22L FOXL2NB PRDM7 TBC1D8B PLPP2 GNRHR2 HCAR1 ANKLE1 IQCF3 MORC4 RP11-308D16.2 HERC2P8 POTEC SLC22A25 FGF13 NANOG CTC-281F24.3 ABHD12B
HERC2P5 CCDC171 METTL8 NAPG FMO5 MGAT4C ZNF430 LY9 PRDM5 MOBP TMC2 MAGI2 SIGLEC10 UTS2B CCDC144BP POU2AF1 ZNF585B CTD-2311M21.2 TIGD1 SPTLC3 EFCAB12 RP11-44F14.1 MAB21L3 SLC37A2 MRPS17P1
TPK1 CHST12 CAPS NANOGP1 NPAP1 CYSLTR1 TCTN1 CD226 TCF23 RP11-386I23.1 RP1-76C18.1 TESPA1 SPINK9 CLLU1 XKR9 CLEC2D CSMD3 NTRK3 KLHL6 LDHAL6CP SHISA9 XKR4 SLC9A4 CATSPER2 CHP2
